GO term: orexigenic neuropeptide QRFP receptor binding
Species: Xenopus tropicalis
Database: Gene Ontology annotations
Description: Binding to an orexigenic neuropeptide QRFP receptor.
Identifier: GO:0031854
Parent terms: is a neuropeptide receptor binding
Aspect: molecular function
Evidence codes: IBA biological aspect of ancestor; IEA electronic annotation

Genes annotated directly (1):
- qrfp (pyroglutamylated RFamide peptide): enables, IEA; IBA
